Disease: EEG with continuous slow activity
Species: Homo sapiens
Database: DisGeNET, all sources
UMLS: C4023470
Class: Finding

Score 0.1 to 0.3 (10):
- GRN (granulin precursor)
- MAPT (microtubule associated protein tau)
- NTRK2 (neurotrophic receptor tyrosine kinase 2)
- PSEN1 (presenilin 1)
- VCP (valosin containing protein)
- SQSTM1 (sequestosome 1)
- CHMP2B (charged multivesicular body protein 2B)
- TREM2 (triggering receptor expressed on myeloid cells 2)
- TMEM106B (transmembrane protein 106B)
- C9orf72 (C9orf72-SMCR8 complex subunit)
